Organism: Danio rerio
Source: Gene Ontology annotations
Aspect: biological process
Evidence codes: IBA biological aspect of ancestor

Genes annotated directly (2):
- ndel1a (nudE neurodevelopment protein 1-like 1a): involved in, IBA
- ndel1b (nudE neurodevelopment protein 1-like 1b): involved in, IBA

GO term: mitotic centrosome separation
Separation of duplicated centrosome components at the beginning of mitosis. The centriole pair within each centrosome becomes part of a separate microtubule organizing center that nucleates a radial array of microtubules called an aster. The two asters move to opposite sides of the nucleus to form the two poles of the mitotic spindle.
Identifier: GO:0007100
Parent terms: is a centrosome separation; is a mitotic cell cycle process; part of mitotic nuclear division
